Organism: Homo sapiens
Source: Rat Genome Database disease ontology annotations
Evidence codes: ISO sequence orthology

Genes annotated directly (1):
- AICDA (activation induced cytidine deaminase): severity, ISO PMID:29321331

Further genes annotated to more specific terms (3):
BST2, CXCL8, HLA-DQB1

Disease: Alphavirus Infections
Virus diseases caused by members of the ALPHAVIRUS genus of the family TOGAVIRIDAE.
Identifier: DOID:9007339
Synonyms: Alpha Virus Infection; Alphavirus Infection; Alpha Virus Infections; Alphavirus infectious disease
Parent terms: is a Togaviridae Infections
Child terms with annotated genes: chikungunya (3)
